inhibin binding (GO:0034711)
Homo sapiens, miEAA, GO Annotations indirect mature

microRNAs (76):
hsa-miR-6739-5p, hsa-miR-4695-5p, hsa-miR-197-3p, hsa-miR-6501-3p, hsa-miR-4756-5p, hsa-miR-4724-5p, hsa-miR-106a-5p, hsa-miR-518b, hsa-miR-4270, hsa-miR-765, hsa-miR-4699-3p, hsa-miR-372-5p, hsa-miR-20a-5p, hsa-miR-4266, hsa-miR-541-5p, hsa-miR-3680-3p, hsa-miR-199a-5p, hsa-miR-6872-3p, hsa-miR-6888-3p, hsa-miR-20b-5p, hsa-miR-10b-5p, hsa-miR-518c-3p, hsa-miR-182-5p, hsa-miR-526b-3p, hsa-miR-4779,
hsa-miR-148b-3p, hsa-miR-373-5p, hsa-miR-210-3p, hsa-miR-6840-3p, hsa-miR-616-5p, hsa-miR-93-5p, hsa-miR-92a-3p, hsa-miR-7113-5p, hsa-miR-603, hsa-miR-4479, hsa-let-7a-5p, hsa-miR-448, hsa-miR-518a-3p, hsa-miR-5689, hsa-miR-577, hsa-miR-1321, hsa-miR-16-5p, hsa-miR-425-5p, hsa-miR-15a-5p, hsa-miR-6733-5p, hsa-miR-6754-5p, hsa-miR-371a-5p, hsa-miR-4796-3p, hsa-miR-153-3p, hsa-miR-3609,
hsa-miR-7106-5p, hsa-miR-6783-5p, hsa-miR-3121-3p, hsa-miR-6764-5p, hsa-miR-17-5p, hsa-miR-7-5p, hsa-miR-26b-5p, hsa-miR-548ah-5p, hsa-miR-1915-3p, hsa-miR-135b-5p, hsa-miR-518f-3p, hsa-miR-3120-5p, hsa-miR-8485, hsa-miR-3153, hsa-miR-4441, hsa-miR-4726-3p, hsa-miR-106b-5p, hsa-miR-342-3p, hsa-miR-518d-3p, hsa-let-7c-5p, hsa-miR-10a-5p, hsa-miR-371b-5p, hsa-miR-24-3p, hsa-miR-519d-3p, hsa-miR-4709-3p,
hsa-miR-4739
